Fc-gamma receptor signaling pathway involved in phagocytosis
Canis lupus familiaris, Gene Ontology annotations

An Fc-gamma receptor signaling pathway that contributes to the endocytic engulfment of external particulate material by phagocytes.

Identifier: GO:0038096
Synonyms: Fc gamma receptor-dependent phagocytosis; Fc-gamma receptor signalling pathway involved in phagocytosis; Fcgamma receptor-mediated phagocytosis; IgG-mediated phagocytosis
Parent terms: is a Fc receptor mediated stimulatory signaling pathway; is a Fc-gamma receptor signaling pathway; part of phagocytosis
Aspect: biological process
Evidence codes: IEA electronic annotation

Genes annotated directly: involved in, IEA (4):
IFNG, NOS2, FCER2, MYO1G
